Organism: Staphylococcus aureus USA300
Source: iModulonDB, dataset staph_precise165
Method: independent component analysis of an RNA expression compendium
Expression variance explained: 1.15%

Member genes:
- plC (USA300HOU_RS00510): 1-phosphatidylinositol phosphodiesterase [Carbohydrate transport and metabolism]
- mycA (USA300HOU_RS00555): oleate hydratase [Function unknown]
- USA300HOU_RS00575: L-lactate permease [Energy production and conversion]
- adhE (USA300HOU_RS00795): bifunctional acetaldehyde-CoA/alcohol dehydrogenase [Energy production and conversion]
- fdH (USA300HOU_RS00935): formate dehydrogenase [Energy production and conversion]
- pflB (USA300HOU_RS01150): formate acetyltransferase [Energy production and conversion]
- pflA (USA300HOU_RS01155): pyruvate formate-lyase-activating enzyme [Post-translational modification, protein turnover, and chaperones]
- dppA (USA300HOU_RS01220): nickel ABC transporter substrate-binding protein [Amino acid transport and metabolism]
- yeaO (USA300HOU_RS01225): hypothetical protein [Function unknown]
- USA300HOU_RS01230: hypothetical protein
- USA300HOU_RS01235: nitric oxide dioxygenase [Energy production and conversion]
- ytfE (USA300HOU_RS01345): iron-sulfur cluster repair protein ScdA [Cell cycle control, cell division, chromosome partitioning]
- adhP (USA300HOU_RS03215): zinc-dependent alcohol dehydrogenase [Energy production and conversion]
- cydA (USA300HOU_RS05410): cytochrome ubiquinol oxidase subunit I [Energy production and conversion]
- cydB (USA300HOU_RS05415): cytochrome D ubiquinol oxidase subunit II [Energy production and conversion]
- argF (USA300HOU_RS05860): ornithine carbamoyltransferase [Amino acid transport and metabolism]
- arcC (USA300HOU_RS05865): carbamate kinase 1 [Amino acid transport and metabolism]
- norB (USA300HOU_RS07345): quinolone resistance protein NorB [Inorganic ion transport and metabolism]
- ykbA (USA300HOU_RS07350): amino acid permease [Amino acid transport and metabolism]
- ilvA (USA300HOU_RS07355): serine/threonine dehydratase [Amino acid transport and metabolism]
- alD (USA300HOU_RS07360): alanine dehydrogenase [Amino acid transport and metabolism]
- USA300HOU_RS07375: sulfite reductase subunit alpha [Function unknown]
- noS (USA300HOU_RS10395): nitric oxide synthase oxygenase [Coenzyme transport and metabolism]
- pheA (USA300HOU_RS10400): prephenate dehydratase [Amino acid transport and metabolism]
- yuxK (USA300HOU_RS11555): hypothetical protein [Function unknown]
- USA300HOU_RS12845: membrane protein [Function unknown]
- nirC (USA300HOU_RS12990): formate/nitrite transporter [Inorganic ion transport and metabolism]
- USA300HOU_RS12995: hypothetical protein
- opucD (USA300HOU_RS13255): amino acid ABC transporter permease [Amino acid transport and metabolism]
- opucC (USA300HOU_RS13260): amino acid transporter [Amino acid transport and metabolism]
- opucB (USA300HOU_RS13265): choline ABC transporter permease [Amino acid transport and metabolism]
- opucA (USA300HOU_RS13270): glycine/betaine ABC transporter ATP-binding protein [Amino acid transport and metabolism]
- USA300HOU_RS13450: hypothetical protein
- clpL (USA300HOU_RS13830): ATP-dependent Clp protease ATP-binding subunit [Post-translational modification, protein turnover, and chaperones]
- ldH (USA300HOU_RS14100): L-lactate dehydrogenase [Energy production and conversion]
- nrdG (USA300HOU_RS14195): anaerobic ribonucleoside-triphosphate reductase activating protein [Post-translational modification, protein turnover, and chaperones]
- nrdD (USA300HOU_RS14200): anaerobic ribonucleoside-triphosphate reductase [Nucleotide transport and metabolism]
- USA300HOU_RS14690: hypothetical protein [Function unknown]
- USA300HOU_RS14695: hypothetical protein [Function unknown]

iModulon: Rex-1 iModulon
Regulator: Rex
Function: Misc. Metabolism
Category: regulatory
Overlap with the known regulon: precision 18%, recall 21%
